# Decreased Width Of Hypertrophic Chondrocyte Zone MP:0003409

Organism: Mus musculus
Source: Enrichr library MGI Mammalian Phenotype Level 4 2024
Set type: genes associated with a phenotype
Resource: http://www.informatics.jax.org/

Genes (42):
- Adamts17 (ADAM metallopeptidase with thrombospondin type 1 motif 17)
- Adamtsl2 (ADAMTS-like 2)
- Col2a1 (collagen, type II, alpha 1)
- Creb3l2 (cAMP responsive element binding protein 3-like 2)
- Csgalnact1 (chondroitin sulfate N-acetylgalactosaminyltransferase 1)
- Dym (dymeclin)
- Egr2 (early growth response 2)
- Evc (EvC ciliary complex subunit 1)
- Evc2 (EvC ciliary complex subunit 2)
- Fgfr2 (fibroblast growth factor receptor 2)
- Fgfr3 (fibroblast growth factor receptor 3)
- Flnb (filamin, beta)
- Fosl2 (fos-like antigen 2)
- Ghr (growth hormone receptor)
- Ift80 (intraflagellar transport 80)
- Igf1 (insulin-like growth factor 1)
- Ihh (Indian hedgehog)
- Intu (inturned planar cell polarity protein)
- Itga10 (integrin, alpha 10)
- Kdm6b (KDM1 lysine (K)-specific demethylase 6B)
- Kl (klotho)
- Lgals3 (lectin, galactose binding, soluble 3)
- Mex3c (mex3 RNA binding family member C)
- Mgp (matrix Gla protein)
- Nlrp3 (NLR family, pyrin domain containing 3)
- Nppc (natriuretic peptide type C)
- Npr2 (natriuretic peptide receptor 2)
- Papss2 (3'-phosphoadenosine 5'-phosphosulfate synthase 2)
- Prkar1a (protein kinase, cAMP dependent regulatory, type I, alpha)
- Prkcd (protein kinase C, delta)
- Pkd1 (polycystin 1, transient receptor potential channel interacting)
- Prrx1 (paired related homeobox 1)
- Ror2 (receptor tyrosine kinase-like orphan receptor 2)
- Sik3 (SIK family kinase 3)
- Slc10a7 (solute carrier family 10 (sodium/bile acid cotransporter family), member 7)
- Smpd3 (sphingomyelin phosphodiesterase 3, neutral)
- Snap25 (synaptosomal-associated protein 25)
- Spred2 (sprouty-related EVH1 domain containing 2)
- Thra (thyroid hormone receptor alpha)
- Tnni2 (troponin I, skeletal, fast 2)
- Twsg1 (twisted gastrulation BMP signaling modulator 1)
- Xylt1 (xylosyltransferase 1)
